# negative regulation of muscle cell apoptotic process

Organism: Bos taurus
Source: Gene Ontology annotations
Aspect: biological process
Evidence codes: IEA electronic annotation; ISS sequence or structural similarity

Any process that decreases the rate or frequency of muscle cell apoptotic process, a form of programmed cell death induced by external or internal signals that trigger the activity of proteolytic caspases whose actions dismantle a muscle cell and result in its death.

Genes annotated directly (1):
- ZC3H12A (zinc finger CCCH-type containing 12A): involved in, ISS; IEA

Further genes annotated to more specific terms (14):
ADRB2 APOH BAG3 DIPK2A ESR1 GATA4 GRIA4 HAND2 IGF1 LRP6 LYPD3 MAPK7 NOL3 PDPK1

Identifier: GO:0010656
Parent terms: is a regulation of muscle cell apoptotic process; is a negative regulation of apoptotic process
Regulates: negatively regulates muscle cell apoptotic process
Child terms with annotated genes: negative regulation of striated muscle cell apoptotic process (6); negative regulation of smooth muscle cell apoptotic process (8)
